# 4-Benzylphenol

Organism: Homo sapiens
Source: DSigDB
Evidence: PubChem bioassay activity

Targets (1):
- ESR1 (estrogen receptor 1): Potency 14.2071 uM; Ratio Potency (uM) 50.8798 uM; Potency 57.0583 uM
